# KM12

Organism: Homo sapiens
Source: Harmonizome dataset Sanger Dependency Map Cancer Cell Line Proteomics
Set type: cell line
Association: gene-cell line associations by differential expression of genes across cell lines
Measurement: protein expression by mass spectrometry

cell line derived from Colorectal Carcinoma Tumour (Cell Model Passports, SIDM00150)

Higher abundance (98):
- ATP4A (ATPase H+/K+ transporting subunit alpha)
- HSPD1 (heat shock protein family D (Hsp60) member 1)
- PDXDC1 (pyridoxal dependent decarboxylase domain containing 1)
- SNRPE (small nuclear ribonucleoprotein polypeptide E)
- MCCC2 (methylcrotonyl-CoA carboxylase subunit 2)
- CCNH (cyclin H)
- RPRD1B (regulation of nuclear pre-mRNA domain containing 1B)
- TSC22D1 (TSC22 domain family member 1)
- HSPE1 (heat shock protein family E (Hsp10) member 1)
- APIP (APAF1 interacting protein)
- BPNT1 (3'(2'), 5'-bisphosphate nucleotidase 1)
- THBS2 (thrombospondin 2)
- PCBD1 (pterin-4 alpha-carbinolamine dehydratase 1)
- SOX6 (SRY-box transcription factor 6)
- NDUFAF2 (NADH:ubiquinone oxidoreductase complex assembly factor 2)
- SLC12A2 (solute carrier family 12 member 2)
- ATP1B1 (ATPase Na+/K+ transporting subunit beta 1)
- LINC00919 (long independently transcribed non-coding RNA 919)
- ZCCHC8 (zinc finger CCHC-type containing 8)
- UNK (unk zinc finger)
- HSCB (HscB mitochondrial iron-sulfur cluster cochaperone)
- ERC2 (ELKS/RAB6-interacting/CAST family member 2)
- IL17RA (interleukin 17 receptor A)
- SERPINE2 (serpin family E member 2)
- SBDS (SBDS ribosome maturation factor)
- TST (thiosulfate sulfurtransferase)
- PREP (prolyl endopeptidase)
- NOMO1 (NODAL modulator 1)
- CCAR1 (cell division cycle and apoptosis regulator 1)
- SMIM20 (small integral membrane protein 20)
- NTF3 (neurotrophin 3)
- UBN2 (ubinuclein 2)
- RMND5A (required for meiotic nuclear division 5 homolog A)
- AKAP1 (A-kinase anchoring protein 1)
- MUC16 (mucin 16, cell surface associated)
- SNRPD3 (small nuclear ribonucleoprotein D3 polypeptide)
- ADD1 (adducin 1)
- SCUBE1 (signal peptide, CUB domain and EGF like domain containing 1)
- AGR2 (anterior gradient 2, protein disulphide isomerase family member)
- TUBB4B (tubulin beta 4B class IVb)
- COX6A1 (cytochrome c oxidase subunit 6A1)
- EBAG9 (estrogen receptor binding site associated antigen 9)
- TRMT5 (tRNA methyltransferase 5)
- TTC19 (tetratricopeptide repeat domain 19)
- GATA6 (GATA binding protein 6)
- CSTB (cystatin B)
- GSS (glutathione synthetase)
- SART3 (spliceosome associated factor 3, U4/U6 recycling protein)
- CDKN2AIP (CDKN2A interacting protein)
- PAXBP1 (PAX3 and PAX7 binding protein 1)
- VPS37B (VPS37B subunit of ESCRT-I)
- TBC1D9B (TBC1 domain family member 9B)
- PRKAR2A (protein kinase cAMP-dependent type II regulatory subunit alpha)
- ARFIP1 (ARF interacting protein 1)
- GAK (cyclin G associated kinase)
- TXN (thioredoxin)
- ATP1A1 (ATPase Na+/K+ transporting subunit alpha 1)
- CCDC81 (coiled-coil domain containing 81)
- ARMC8 (armadillo repeat containing 8)
- HMGN3 (high mobility group nucleosomal binding domain 3)
- HBB (hemoglobin subunit beta)
- BUB1B (BUB1 mitotic checkpoint serine/threonine kinase B)
- DIDO1 (death inducer-obliterator 1)
- CRIPT (CXXC repeat containing interactor of PDZ3 domain)
- POU6F2 (POU class 6 homeobox 2)
- GPT2 (glutamic--pyruvic transaminase 2)
- ETHE1 (ETHE1 persulfide dioxygenase)
- ACTN2 (actinin alpha 2)
- DDT (D-dopachrome tautomerase)
- PNPO (pyridoxamine 5'-phosphate oxidase)
- RGS19 (regulator of G protein signaling 19)
- PYGB (glycogen phosphorylase B)
- PLAG1 (PLAG1 zinc finger)
- RAB28 (RAB28, member RAS oncogene family)
- PDHX (pyruvate dehydrogenase complex component X)
- SLK (STE20 like kinase)
- TANK (TRAF family member associated NFKB activator)
- EPB41L2 (erythrocyte membrane protein band 4.1 like 2)
- SCAF1 (SR-related CTD associated factor 1)
- MASTL (microtubule associated serine/threonine kinase like)
- GMDS (GDP-mannose 4,6-dehydratase)
- ATP2B1 (ATPase plasma membrane Ca2+ transporting 1)
- DDAH1 (dimethylarginine dimethylaminohydrolase 1)
- COL12A1 (collagen type XII alpha 1 chain)
- CCNB1 (cyclin B1)
- SNRPA (small nuclear ribonucleoprotein polypeptide A)
- COX5B (cytochrome c oxidase subunit 5B)
- ALPK3 (alpha kinase 3)
- CDCA5 (cell division cycle associated 5)
- PUS1 (pseudouridine synthase 1)
- SNRNP70 (small nuclear ribonucleoprotein U1 subunit 70)
- BKGD (beta-keto-L-gulonate decarboxylase)
- TAOK2 (TAO kinase 2)
- SNF8 (SNF8 subunit of ESCRT-II)
- HMBS (hydroxymethylbilane synthase)
- SNRPD2 (small nuclear ribonucleoprotein D2 polypeptide)
- ADA (adenosine deaminase)
- PGAM5 (PGAM family member 5, mitochondrial serine/threonine protein phosphatase)

Lower abundance (97):
AGK AGO1 AKAP8L AP2A1 ASF1A AUP1 BCL2L1 BLOC1S5 BOD1L1 CABP7 CBR1 CBR3 CCDC167 CCNK CDK5RAP1 CDS1 CENPE CLTCL1 CMBL CNOT4 CRBN CSN3 DBN1 DHPS DHX36
DIAPH2 DYNLL2 EFNB2 ELP3 ERICH1 FAM20B FAM32A FSD1 HACD3 HAUS1 HDAC2 HIGD2A HSP90AB3P HSPH1 INTS5 IPO8 IQCB1 ITPR1 ITPR3 KDM1A KDM3B MALSU1 MED15 MFN2 MRPL37
NAGLU NFYA NUDCD3 ORC6 PALS2 PDE4DIP PHF14 PIEZO1 PPP4C PRCP PRP4K PRR14 RAB3GAP2 RAI14 RAPH1 RECQL RNMT RSRC1 SCOC SETD2 SLC16A3 SLC9A1 SPC25 STAT3 STX17
STX2 SUOX SURF4 TDP1 TMEM223 TMEM33 TNFRSF10A TOR1B TRAF2 TRIM4 TTK UQCC3 USP19 VKORC1L1 VPS33A WASH6P WDR26 WDR3 ZDHHC13 ZKSCAN2 ZNF280C ZNF281

Link: https://cellmodelpassports.sanger.ac.uk/passports/SIDM00150
